Organism: Danio rerio
Source: Gene Ontology annotations
Aspect: biological process
Evidence codes: IDA direct assay; IMP mutant phenotype

Genes annotated directly (1):
- irag2 (inositol 1,4,5-triphosphate receptor associated 2): involved in, IMP PMID:12874114; IDA PMID:22542100

Further genes annotated to more specific terms (3):
aurkb, rcc2, kat2b

GO term: positive regulation of chromosome segregation
Any process that activates or increases the frequency, rate or extent of chromosome segregation, the process in which genetic material, in the form of chromosomes, is organized and then physically separated and apportioned to two or more sets.
Identifier: GO:0051984
Synonyms: up regulation of chromosome segregation; up-regulation of chromosome segregation; upregulation of chromosome segregation
Parent terms: is a regulation of chromosome segregation; is a positive regulation of cell cycle process
Regulates: positively regulates chromosome segregation
Child terms with annotated genes: positive regulation of attachment of spindle microtubules to kinetochore (2); positive regulation of mitotic sister chromatid segregation (1)
